Organism: Homo sapiens
Source: Gene Ontology annotations
Aspect: biological process
Evidence codes: IBA biological aspect of ancestor; IDA direct assay; IEA electronic annotation; IMP mutant phenotype; ISS sequence or structural similarity; NAS non-traceable author statement; TAS traceable author statement

Genes annotated directly (17):
- ADH4 (alcohol dehydrogenase 4 (class II), pi polypeptide): involved in, IDA PMID:16787387; IDA PMID:17279314
- CYP1A1 (cytochrome P450 family 1 subfamily A member 1): involved in, IDA PMID:10681376; IEA
- CYP1A2 (cytochrome P450 family 1 subfamily A member 2): involved in, IDA PMID:10681376; IEA
- CYP1B1 (cytochrome P450 family 1 subfamily B member 1): involved in, IDA PMID:10681376; IDA PMID:15258110; IEA
- CYP27C1 (cytochrome P450 family 27 subfamily C member 1): involved in, IDA PMID:27059013; IDA PMID:28701464; IEA
- CYP2D6 (cytochrome P450 family 2 subfamily D member 6 (gene/pseudogene)): involved in, IDA PMID:10681376; IEA
- CYP3A4 (cytochrome P450 family 3 subfamily A member 4): involved in, IDA PMID:10681376; IEA
- DHRS3 (dehydrogenase/reductase 3): involved in, TAS PMID:9705317
- DHRS9 (dehydrogenase/reductase 9): involved in, NAS PMID:11304534
- LRAT: involved in, IDA PMID:10819989; IEA; IBA
- RBP4: involved in, IMP PMID:10232633
- RDH10: involved in, IDA PMID:19458327; IEA
- RDH11: involved in, ISS; IEA
- RDH12: involved in, IDA PMID:12226107; IEA
- RDH16: involved in, IBA; IEA
- RETSAT: involved in, IBA; IEA; ISS PMID:15358783
- SDR16C5 (short chain dehydrogenase/reductase family 16C member 5): involved in, IDA PMID:18926804; IDA PMID:19102727; IBA; IEA

Genes annotated directly: involved in, IEA (31):
- AKR1B1 (aldo-keto reductase family 1 member B)
- AKR1B10 (aldo-keto reductase family 1 member B10)
- AKR1B15 (aldo-keto reductase family 1 member B15)
- AKR1C3 (aldo-keto reductase family 1 member C3)
- ALDH1A1 (aldehyde dehydrogenase 1 family member A1)
- ALDH1A2 (aldehyde dehydrogenase 1 family member A2)
- ALDH1A3 (aldehyde dehydrogenase 1 family member A3)
- AWAT2 (acyl-CoA wax alcohol acyltransferase 2)
- BCO1 (beta-carotene oxygenase 1)
- CEL (carboxyl ester lipase)
- CES1 (carboxylesterase 1)
- CES1P1 (carboxylesterase 1 pseudogene 1)
- CES2 (carboxylesterase 2)
- CYP2C18 (cytochrome P450 family 2 subfamily C member 18)
- CYP2C8 (cytochrome P450 family 2 subfamily C member 8)
- CYP3A5 (cytochrome P450 family 3 subfamily A member 5)
- CYP3A7 (cytochrome P450 family 3 subfamily A member 7)
- DGAT1 (diacylglycerol O-acyltransferase 1)
- DGAT2 (diacylglycerol O-acyltransferase 2)
- DHRS4 (dehydrogenase/reductase 4)
- DHRS7 (dehydrogenase/reductase 7)
- LIPE (lipase E, hormone sensitive type)
- MOGAT3 (monoacylglycerol O-acyltransferase 3)
- PLB1 (phospholipase B1)
- PNLIP (pancreatic lipase)
- PNPLA2 (patatin like domain 2, triacylglycerol lipase)
- PNPLA4 (patatin like domain 4, phospholipase and triacylglycerol lipase)
- RDH13
- RDH14
- RDH5
- RPE65 (retinoid isomerohydrolase RPE65)

Genes annotated directly: involved in, IBA (8):
- ADH1A (alcohol dehydrogenase 1A (class I), alpha polypeptide)
- ADH1B (alcohol dehydrogenase 1B (class I), beta polypeptide)
- ADH1C (alcohol dehydrogenase 1C (class I), gamma polypeptide)
- ADH6 (alcohol dehydrogenase 6 (class V))
- ADH7 (alcohol dehydrogenase 7 (class IV), mu or sigma polypeptide)
- HSD17B6 (hydroxysteroid 17-beta dehydrogenase 6)
- RDH8
- SDR9C7 (short chain dehydrogenase/reductase family 9C member 7)

GO term: retinol metabolic process
The chemical reactions and pathways involving retinol, one of the three compounds that makes up vitamin A.
Identifier: GO:0042572
Synonyms: retinol metabolism; vitamin A1 alcohol metabolic process; vitamin A1 alcohol metabolism; vitamin A1 metabolic process; vitamin A1 metabolism
Parent terms: is a retinoid metabolic process; is a primary alcohol metabolic process; is a hormone metabolic process; is a olefinic compound metabolic process
